histone acetyltransferase binding
Homo sapiens, Harmonizome dataset GO Molecular Function Annotations 2015

Interacting selectively and non-covalently with the enzyme histone acetyltransferase. (Gene Ontology, GO_0035035)

Link: http://amigo.geneontology.org/amigo/term/GO:0035035
Set type: molecular function

Genes (21):
TP53 CITED2 MTF1 EPAS1 SP1 FOXP3 PAX6 EID1 MYOCD BCAS3 TRIP4 TRIM68 MEF2A TAF7 GLI3 SIRT2 ETS1 HIF1A ZBTB7A EGR1 TAF7L
